Organism: Homo sapiens
Source: Harmonizome dataset HMDB Metabolites of Enzymes
Set type: metabolite
Association: protein-metabolite associations by manual literature curation
Measurement: association by literature curation

Genes (34):
- APOA1 (apolipoprotein A1)
- APOA4 (apolipoprotein A4)
- APOA5 (apolipoprotein A5)
- APOB (apolipoprotein B)
- APOC3 (apolipoprotein C3)
- APOE (apolipoprotein E)
- CD36 (CD36 molecule (CD36 blood group))
- CEL (carboxyl ester lipase)
- CES1 (carboxylesterase 1)
- CETP (cholesteryl ester transfer protein)
- CPT1A (carnitine palmitoyltransferase 1A)
- CPT1B (carnitine palmitoyltransferase 1B)
- CPT2 (carnitine palmitoyltransferase 2)
- DGAT1 (diacylglycerol O-acyltransferase 1)
- DGAT2 (diacylglycerol O-acyltransferase 2)
- LIPA (lipase A, lysosomal acid type)
- LIPC (lipase C, hepatic type)
- LIPE (lipase E, hormone sensitive type)
- LIPF (lipase F, gastric type)
- LIPG (lipase G, endothelial type)
- LPL (lipoprotein lipase)
- MGLL (monoglyceride lipase)
- MOGAT1 (monoacylglycerol O-acyltransferase 1)
- MOGAT2 (monoacylglycerol O-acyltransferase 2)
- MOGAT3 (monoacylglycerol O-acyltransferase 3)
- MTTP (microsomal triglyceride transfer protein)
- P4HB (prolyl 4-hydroxylase subunit beta)
- PLB1 (phospholipase B1)
- PNLIP (pancreatic lipase)
- PNLIPRP1 (pancreatic lipase related protein 1)
- PNLIPRP2 (pancreatic lipase related protein 2 (gene/pseudogene))
- PNPLA3 (patatin like domain 3, 1-acylglycerol-3-phosphate O-acyltransferase)
- PNPLA4 (patatin like domain 4, phospholipase and triacylglycerol lipase)
- SLC27A1 (solute carrier family 27 member 1)

Gene set: TG(20:0/20:5(5Z,8Z,11Z,14Z,17Z)/20:3(5Z,8Z,11Z))
Link: http://www.hmdb.ca/metabolites/HMDB46161
